GO term: phosphocreatine biosynthetic process
Species: Caenorhabditis elegans
Database: Gene Ontology annotations
Description: The chemical reactions and pathways resulting in the formation of phosphocreatine, a phosphagen of creatine which is synthesized and broken down by creatine phosphokinase.
Identifier: GO:0046314
Synonyms: phosphocreatine anabolism; phosphocreatine biosynthesis; phosphocreatine formation; phosphocreatine synthesis
Parent terms: is a phosphocreatine metabolic process; is a phosphagen biosynthetic process
Aspect: biological process
Evidence codes: IEA electronic annotation

Genes annotated directly: involved in, IEA (6):
- argk-1 (arginine kinase)
- F11G11.13 (arginine kinase)
- F32B5.1 (arginine kinase)
- F46H5.3 (putative arginine kinase F46H5.3)
- W10C8.5 (arginine kinase)
- ZC434.8 (putative arginine kinase ZC434.8)
